Organism: Homo sapiens
Source: Harmonizome dataset GO Biological Process Annotations 2025
Set type: biological process
Association: gene-biological process associations from curated gene annotations
Measurement: association by literature curation

Genes (34):
SIRT1 PDK3 ARV1 BCKDK FOXK1 APOE PPARA PDK4 SIRT5 TTC39B PANK2 ACADVL DGKQ FOXK2 RORC RORA GNB3 HNF1A PRKAG2 LDLR EPHX2 PRKN ADIPOQ MLYCD ABCB11
CAV1 ABCG1 NR1H4 ADIPOR1 FMO5 ACADL PDPK1 PDK2 SLC7A7

Set: regulation of small molecule metabolic process
Link: http://amigo.geneontology.org/amigo/term/GO:0062012
